# Chondrogenic Differentiation

Organism: Homo sapiens
Source: miEAA, TAM Function precursor

microRNAs (6):
- hsa-mir-181a-1
- hsa-mir-495
- hsa-mir-140
- hsa-mir-30a
- hsa-mir-181a-2
- hsa-mir-29a
